Organism: Rattus norvegicus
Source: Rat Genome Database disease ontology annotations
Evidence codes: ISO sequence orthology

Genes annotated directly (1):
- Braf (B-Raf proto-oncogene, serine/threonine kinase): ISO from ClinVar PMID:16523510

Disease: tethered spinal cord syndrome
Identifier: DOID:1089
Synonyms: occult spinal dysraphism; occult spinal dysraphism sequence; tethered cord syndrome; tethered cord syndromes
Parent terms: is a spina bifida occulta; is a syndrome; is a spinal cord disease
